# osteogenesis imperfecta type 6

Organism: Homo sapiens
Source: Alliance of Genome Resources disease annotations
Evidence codes: IAGP association of genotype and phenotype; IEA electronic annotation

An osteogenesis imperfecta that has material basis in mutation in the SERPINF1 gene on chromosome 17p13.3.

Associated genes (1):
- SERPINF1 (serpin family F member 1): implicated via orthology, IEA based on Serpinf1 (Mmu) | implicated, IAGP

Identifier: DOID:0110350
Synonyms: OI6; OI, type VI; osteogenesis imperfecta, type VI; SERPINF1-RELATED CONDITION
Parent terms: is a monogenic disease; is a osteogenesis imperfecta
